GO term: histone H4 acetyltransferase activity
Species: Schizosaccharomyces pombe
Database: Gene Ontology annotations
Description: Catalysis of the reaction: acetyl-CoA + histone H4 = CoA + acetyl-histone H4.
Identifier: GO:0010485
Synonyms: H4 histone acetylase activity; H4 histone acetyltransferase activity
Parent terms: is a histone acetyltransferase activity
Child terms with annotated genes: histone H4K5 acetyltransferase activity (1); histone H4K8 acetyltransferase activity (1); histone H4K12 acetyltransferase activity (1)
Aspect: molecular function
Evidence codes: IBA biological aspect of ancestor; IEA electronic annotation; ISO sequence orthology; ISS sequence or structural similarity

Genes annotated directly (3):
- hat1 (histone acetyltransferase Hat1): enables, IBA
- mst1 (histone acetyltransferase, KAT5 family Mst1): enables, ISO; IBA
- naa40 (histone N-acetyltransferase Naa40/NatD): enables, IEA; ISS; IBA
